SF3B1 (Homo sapiens): relations recorded in curated interaction databases (part 2 of 2)

SF3B1 interacts with SF3A2 (IntAct/BioGRID/HPRD) [PMID 12234937, 16055720, 17332742, 22939629, 26344197, 35271311 and 1 more]; SF3A3 (BioGRID) [PMID 22939629, 24981860, 26344197, 35271311, 35831314]; SF3B2 (IntAct/BioGRID) [PMID 10490618, 12234937, 21981285, 22939629, 24981860, 26344197 and 5 more]; SF3B3 (IntAct/BioGRID/HPRD) [PMID 10490618, 12234937, 15848144, 16055720, 21981285, 22939629 and 6 more]; SF3B4 (IntAct/BioGRID/HPRD) [PMID 12234937, 16055720, 22939629, 26344197, 28541300, 33509932 and 2 more]; SF3B5 (IntAct/BioGRID/HPRD) [PMID 12234937, 22939629, 24981860, 26344197, 28541300, 33509932 and 2 more]; SF3B6 (BIND/IntAct/DIP/BioGRID/HPRD) [PMID 11500380, 12234937, 15146077, 16432215, 22365833, 22939629 and 7 more]; SFPQ (BioGRID/HPRD) [PMID 15848144, 22939629, 35831314]; SIRT7 (BioGRID) [PMID 22586326]; SKIC8 (BioGRID) [PMID 33961781, 35271311]; SLBP (BioGRID) [PMID 27203182]; SLC4A1AP (BioGRID) [PMID 35271311]; SLFN11 (BioGRID) [PMID 33536335]; SMAD1 (BIND/IntAct/BioGRID/HPRD) [PMID 15231748]; SMAD5 (BIND/IntAct/BioGRID/HPRD) [PMID 15231748]; SMAD9 (BIND/IntAct/BioGRID/HPRD) [PMID 15231748]; SMARCA5 (BioGRID) [PMID 35831314]; SMARCC1 (HPRD) [PMID 16055720]; SMARCC2 (HPRD) [PMID 16055720]; SMARCE1 (HPRD) [PMID 16055720]; SMC1A (BioGRID) [PMID 31010829]; SMC3 (BioGRID) [PMID 31010829]; SMNDC1 (IntAct/BioGRID/HPRD) [PMID 12234937, 17353931, 33961781, 35271311, 35831314]; SMU1 (BioGRID) [PMID 35271311]; SMURF1 (BioGRID) [PMID 23184937].
SF3B1 interacts with SNAI1 (BioGRID) [PMID 29331416]; SNIP1 (BIND/IntAct/BioGRID/HPRD) [PMID 15231748, 22365833, 30404004, 33509932]; SNRNP200 (IntAct/BioGRID/HPRD) [PMID 15848144, 22939629, 26344197, 33509932, 35271311]; SNRNP25 (BioGRID) [PMID 35271311]; SNRNP35 (BioGRID/HPRD) [PMID 15146077, 35271311]; SNRNP40 (IntAct/BioGRID) [PMID 17353931, 33509932, 35271311]; SNRNP48 (BioGRID) [PMID 35271311]; SNRPA (BioGRID) [PMID 22939629, 26344197, 35271311, 35831314]; SNRPA1 (IntAct/BioGRID/HPRD) [PMID 12234937, 15848144, 22939629, 24981860, 26186194, 26344197 and 4 more]; SNRPB (IntAct/BioGRID/HPRD) [PMID 12234937, 33509932, 33961781, 35271311, 35831314]; SNRPB2 (BioGRID/HPRD) [PMID 12234937, 22939629, 26344197, 33961781, 35271311, 35831314]; SNRPD1 (IntAct/BioGRID/HPRD) [PMID 12234937, 15146077, 22939629, 26344197, 33509932, 35271311 and 1 more]; SNRPD2 (IntAct/BioGRID/HPRD) [PMID 12234937, 15146077, 22939629, 26344197, 33509932, 35271311 and 1 more]; SNRPD3 (IntAct/BioGRID/HPRD) [PMID 12234937, 15146077, 22939629, 26344197, 33509932, 35831314]; SNRPE (IntAct/BioGRID/HPRD) [PMID 12234937, 15146077, 28514442, 33509932, 33961781, 35271311 and 1 more]; SNRPF (IntAct/BioGRID/HPRD) [PMID 15146077, 28514442, 33509932, 33961781, 35271311]; SNRPG (IntAct/BioGRID/HPRD) [PMID 12234937, 15146077, 28514442, 33509932, 33961781]; SNRPGP15 (IntAct) [PMID 28514442]; SNRPN (IntAct/BioGRID) [PMID 17353931, 28514442, 33961781]; SNW1 (IntAct/BioGRID) [PMID 20467437, 33509932, 35271311]; SON (BioGRID) [PMID 22939629, 35271311]; SPDL1 (BioGRID) [PMID 30258100]; SRP9 (BioGRID) [PMID 35271311]; SRRM1 (IntAct/BioGRID) [PMID 33509932, 35271311, 35831314]; SRRM2 (IntAct/BioGRID) [PMID 22939629, 33509932, 35271311].
SF3B1 interacts with SRRT (BioGRID) [PMID 35271311]; SRSF1 (BioGRID/HPRD) [PMID 12234937, 15848144, 22939629, 35831314]; SRSF2 (BioGRID) [PMID 35831314]; SRSF3 (BioGRID) [PMID 33961781]; SRSF5 (BioGRID) [PMID 22939629, 33961781]; SRSF6 (BioGRID) [PMID 33961781]; SSBP1 (BioGRID) [PMID 22939629]; SSR3 (BioGRID) [PMID 22939629]; SSRP1 (BioGRID) [PMID 22939629]; STAG1 (BioGRID) [PMID 31010829]; STAG2 (BioGRID) [PMID 31010829]; STAU1 (BioGRID) [PMID 23125841]; STIP1 (BioGRID) [PMID 33239621]; SUGP1 (BioGRID) [PMID 35271311]; SUMO2 (BioGRID) [PMID 32786267]; SURF4 (BioGRID) [PMID 22939629]; SURF6 (BioGRID) [PMID 33961781]; SUZ12 (BioGRID) [PMID 24457600]; TAF15 (BioGRID) [PMID 29884807]; TARDBP (BioGRID) [PMID 22939629]; TCERG1 (BioGRID) [PMID 15456888, 16055720]; TCOF1 (HPRD) [PMID 15848144]; TEPSIN (IntAct/BioGRID) [PMID 26496610]; TFAP2C (IntAct) [PMID 24835590]; TFIP11 (BioGRID) [PMID 35271311].
SF3B1 interacts with TFPI (BioGRID) [PMID 22939629]; THOC1 (BioGRID) [PMID 22939629, 31390568, 35271311]; THOC7 (BioGRID) [PMID 35271311]; THRAP3 (BioGRID) [PMID 35271311]; TIMM13 (BioGRID) [PMID 22939629]; TIPARP (BioGRID) [PMID 35439318]; TMED9 (BioGRID) [PMID 22939629]; TMPO (BioGRID) [PMID 28902428]; TNPO2 (BioGRID) [PMID 35831314]; TOP1 (IntAct/BioGRID/HPRD) [PMID 12549820, 15848144]; TOP2A (BioGRID/HPRD) [PMID 15848144, 35831314]; TOPORS (BioGRID) [PMID 17803295]; TOX4 (BioGRID) [PMID 22939629]; TP53 (BioGRID) [PMID 29653964, 34795231]; TP53BP1 (IntAct/BioGRID) [PMID 29656893]; TPM1 (BioGRID) [PMID 22939629]; TRA2B (BioGRID) [PMID 22939629, 35271311]; TRAP1 (BioGRID/HPRD) [PMID 12234937, 35831314]; TRIM24 (BioGRID) [PMID 22939629, 35803934]; TRIM31 (BioGRID) [PMID 34650049]; TRIM33 (BioGRID) [PMID 36261009]; TRIM50 (BioGRID) [PMID 28431233]; TRIM67 (BioGRID) [PMID 36215168]; TRIP4 (BioGRID) [PMID 27684187]; TRIR (BioGRID) [PMID 35271311].
SF3B1 interacts with TRMT10A (BioGRID) [PMID 35831314]; TRMT112 (BioGRID) [PMID 22939629]; TTC33 (BioGRID) [PMID 24981860, 35271311]; TUBA1B (BioGRID) [PMID 22939629]; TUBA1C (BioGRID) [PMID 35831314]; TXNL4A (BioGRID) [PMID 35271311]; U2AF1 (BIND/BioGRID) [PMID 9671485, 22939629]; U2AF2 (BIND/IntAct/BioGRID) [PMID 9671485, 22939629, 26641092, 27720643, 28514442, 35831314]; U2SURP (BioGRID/HPRD) [PMID 12234937, 24981860, 35271311, 35831314]; UBAP2L (BioGRID) [PMID 22939629]; UBQLN2 (BioGRID) [PMID 30442662]; UFL1 (BioGRID) [PMID 32807901]; UGGT1 (IntAct/BioGRID) [PMID 26496610]; UNK (BioGRID) [PMID 25737280]; USP10 (BioGRID) [PMID 32382008]; USP2 (BioGRID) [PMID 33074477]; USP39 (BioGRID) [PMID 22939629, 35271311]; USP7 (BioGRID) [PMID 36243803]; UTP23 (BioGRID) [PMID 33961781]; VIRMA (BioGRID) [PMID 29507755]; VTN (BioGRID) [PMID 22939629]; WAPL (BioGRID) [PMID 31010829]; WBP4 (IntAct/BioGRID/HPRD) [PMID 16055720]; WDR5 (BioGRID) [PMID 33022573]; WDR82 (BioGRID) [PMID 35271311].
SF3B1 interacts with WWOX (IntAct/BioGRID) [PMID 16055720, 24550385]; WWP2 (BioGRID) [PMID 31048545]; XRCC3 (IntAct/BioGRID) [PMID 26496610]; XRCC6 (BioGRID) [PMID 30585729]; YBX1 (IntAct/BioGRID) [PMID 25497084, 35831314]; YBX2 (BioGRID) [PMID 33961781]; YES1 (IntAct/BioGRID) [PMID 31980649]; YWHAE (BioGRID) [PMID 20462248, 23472066]; YWHAG (IntAct) [PMID 17353931]; YWHAZ (IntAct/BioGRID) [PMID 17353931]; ZBTB2 (BioGRID) [PMID 33301849]; ZBTB33 (IntAct/BioGRID) [PMID 26496610]; ZBTB7A (BioGRID) [PMID 26446488]; ZC3H11A (BioGRID) [PMID 35271311]; ZC3H18 (BioGRID) [PMID 29298432, 35271311]; ZCRB1 (IntAct/BioGRID) [PMID 28514442, 33961781, 35271311]; ZNF326 (BioGRID) [PMID 22939629, 35271311]; ZRANB1 (BioGRID) [PMID 35944360]; ZRSR2 (IntAct/BioGRID/HPRD) [PMID 15146077, 26186194, 28514442, 33961781, 35271311].
SF3B1 is affected by ribosomal RNA (IntAct) [PMID 12769854, 14681455, 15558034, 16514417, 16603771, 21326359 and 7 more].
SF3B1 is in a complex with ACIN1 (CORUM) [PMID 12226669]; ALYREF (CORUM) [PMID 11991638, 12226669]; AQR (CORUM) [PMID 11991638, 12226669]; BAZ1B (IntAct/CORUM) [PMID 12769854, 14681455, 15558034, 16514417, 16603771, 21326359 and 8 more]; BCAS2 (CORUM) [PMID 11101529, 12226669]; BUD13 (IntAct/CORUM) [PMID 12226669, 14681455, 30765414, 31744343]; BUD31 (CORUM) [PMID 12226669]; BZW1 (CORUM) [PMID 11101529]; CACTIN (CORUM) [PMID 11991638, 12226669]; CD2BP2 (CORUM) [PMID 12226669]; CDC40 (CORUM) [PMID 11991638, 12226669]; CDC5L (CORUM) [PMID 11101529, 11991638, 12226669]; CDK12 (CORUM) [PMID 12226669]; CFAP20 (CORUM) [PMID 12226669]; CHERP (CORUM) [PMID 12234937]; CIRBP (CORUM) [PMID 12226669]; CPSF6 (CORUM) [PMID 12226669]; CRNKL1 (CORUM) [PMID 11991638, 12226669]; CTNNBL1 (CORUM) [PMID 12226669]; CWC15 (CORUM) [PMID 11101529, 11991638, 12226669]; CWC22 (CORUM) [PMID 11991638, 12226669]; CWC27 (CORUM) [PMID 11991638]; DDX17 (CORUM) [PMID 12226669]; DDX21 (IntAct/CORUM) [PMID 12769854, 14681455, 15558034, 16514417, 16603771, 21326359 and 8 more]; DDX23 (CORUM) [PMID 11991638, 12226669].
SF3B1 is in a complex with DDX39B (CORUM) [PMID 12226669]; DDX3X (CORUM) [PMID 12226669]; DDX41 (CORUM) [PMID 11991638, 12226669]; DDX42 (CORUM) [PMID 12234937]; DDX46 (IntAct/CORUM) [PMID 12226669, 12234937, 14681455, 30765414, 31744343]; DDX5 (CORUM) [PMID 11991638, 12226669]; DEK (IntAct/CORUM) [PMID 12769854, 14681455, 15558034, 16514417, 16603771, 21326359 and 8 more]; DHX15 (CORUM) [PMID 12226669, 12234937, 15146077]; DHX16 (CORUM) [PMID 12226669]; DHX35 (CORUM) [PMID 11991638]; DHX38 (CORUM) [PMID 11991638, 12226669]; DHX8 (CORUM) [PMID 11991638, 12226669]; DHX9 (CORUM) [PMID 12226669]; DNAJC8 (CORUM) [PMID 12226669, 12234937]; DYNC1H1 (CORUM) [PMID 11101529]; EFTUD2 (CORUM) [PMID 11991638, 12226669]; EIF4A3 (CORUM) [PMID 11991638, 12226669]; ERCC6 (IntAct/CORUM) [PMID 12769854, 14681455, 15558034, 16514417, 16603771, 21326359 and 8 more]; ESS2 (CORUM) [PMID 11991638, 12226669]; FRG1 (CORUM) [PMID 11991638]; GCN1 (CORUM) [PMID 11101529]; GPATCH1 (CORUM) [PMID 11991638]; HMG20B (CORUM) [PMID 12234937]; HNRNPA1 (CORUM) [PMID 11991638]; HNRNPA2B1 (CORUM) [PMID 11991638].
SF3B1 is in a complex with HNRNPA3 (CORUM) [PMID 11991638]; HNRNPC (CORUM) [PMID 11991638]; HNRNPF (CORUM) [PMID 11991638]; HNRNPH1 (CORUM) [PMID 11991638]; HNRNPK (CORUM) [PMID 11991638]; HNRNPM (CORUM) [PMID 11991638]; HNRNPR (CORUM) [PMID 11991638]; HNRNPU (CORUM) [PMID 11991638]; HSPA8 (CORUM) [PMID 11101529]; HSPD1 (CORUM) [PMID 12234937]; HTATSF1 (IntAct/CORUM) [PMID 12226669, 14681455, 30765414, 31744343]; IGF2BP3 (CORUM) [PMID 12226669]; IK (CORUM) [PMID 12226669]; ILF2 (CORUM) [PMID 11101529]; ISY1 (CORUM) [PMID 11991638, 12226669]; LSM2 (CORUM) [PMID 11991638, 12226669]; LSM3 (CORUM) [PMID 11991638, 12226669]; LSM4 (CORUM) [PMID 12226669]; LSM6 (CORUM) [PMID 12226669]; LSM7 (CORUM) [PMID 12226669]; LUC7L3 (CORUM) [PMID 12226669]; MAGOH (CORUM) [PMID 11991638, 12226669]; MFAP1 (CORUM) [PMID 12226669]; MOV10 (CORUM) [PMID 12226669]; MTREX (CORUM) [PMID 11991638, 12226669].
SF3B1 is in a complex with MYBBP1A (IntAct/CORUM) [PMID 12769854, 14681455, 15558034, 16514417, 16603771, 21326359 and 8 more]; MYO1C (IntAct/CORUM) [PMID 12769854, 14681455, 15558034, 16514417, 16603771, 21326359 and 8 more]; NCBP1 (CORUM) [PMID 12226669]; NCBP2 (CORUM) [PMID 12226669]; NUDT21 (CORUM) [PMID 12226669]; PABPC1 (CORUM) [PMID 11991638, 12226669]; PAXBP1 (CORUM) [PMID 12226669]; PDCD7 (CORUM) [PMID 15146077]; PHF5A (IntAct/CORUM) [PMID 12234937, 14681455, 27720643, 30765414, 31744343, 32140746]; PLRG1 (CORUM) [PMID 11101529, 11991638, 12226669]; PNN (CORUM) [PMID 11991638]; PPIE (CORUM) [PMID 11991638, 12226669]; PPIH (CORUM) [PMID 12226669]; PPIL1 (CORUM) [PMID 11991638, 12226669]; PPIL2 (CORUM) [PMID 12226669]; PPIL3 (CORUM) [PMID 11991638, 12226669]; PPM1D (CORUM) [PMID 11101529]; PPM1G (CORUM) [PMID 12226669]; PPP1CA (CORUM) [PMID 11101529]; PPWD1 (CORUM) [PMID 11991638, 12226669]; PRKDC (CORUM) [PMID 11101529]; PRP4K (CORUM) [PMID 11991638, 12226669]; PRPF18 (CORUM) [PMID 12226669]; PRPF19 (CORUM) [PMID 11101529, 11991638, 12226669]; PRPF3 (CORUM) [PMID 12226669].
SF3B1 is in a complex with PRPF31 (CORUM) [PMID 12226669]; PRPF4 (CORUM) [PMID 12226669]; PRPF40A (CORUM) [PMID 12226669]; PRPF6 (CORUM) [PMID 11991638, 12226669]; PRPF8 (CORUM) [PMID 11991638, 12226669, 15146077]; PUF60 (CORUM) [PMID 12226669, 12234937]; RALY (CORUM) [PMID 11991638]; RBM15 (CORUM) [PMID 12226669]; RBM17 (CORUM) [PMID 12226669, 12234937]; RBM22 (CORUM) [PMID 11991638, 12226669]; RBM25 (CORUM) [PMID 12226669]; RBM39 (CORUM) [PMID 12226669]; RBM8A (CORUM) [PMID 11991638, 12226669]; RBMX (CORUM) [PMID 11101529, 11991638]; RBMX2 (IntAct) [PMID 14681455, 30765414, 31744343]; RNPC3 (CORUM) [PMID 15146077]; RNPS1 (CORUM) [PMID 12226669]; SART1 (CORUM) [PMID 11991638, 12226669]; SCAF8 (CORUM) [PMID 11101529]; SF1 (CORUM) [PMID 12226669]; SF3A1 (IntAct/CORUM) [PMID 11991638, 12226669, 12234937, 14681455, 30765414, 31744343]; SF3A2 (IntAct/CORUM) [PMID 11991638, 12226669, 12234937, 14681455, 30765414, 31744343]; SF3A3 (IntAct/CORUM) [PMID 11991638, 12226669, 12234937, 14681455, 30765414, 31744343]; SF3B2 (IntAct/CORUM) [PMID 11101529, 11991638, 12226669, 12234937, 14681455, 15146077 and 4 more]; SF3B3 (IntAct/CORUM) [PMID 11991638, 12226669, 12234937, 14681455, 15146077, 27720643 and 3 more].
SF3B1 is in a complex with SF3B4 (IntAct/CORUM) [PMID 11101529, 12226669, 12234937, 14681455, 15146077, 27720643 and 3 more]; SF3B5 (IntAct/CORUM) [PMID 12234937, 14681455, 15146077, 27720643, 30765414, 31744343 and 1 more]; SF3B6 (IntAct/CORUM) [PMID 12226669, 12234937, 14681455, 15146077, 27720643, 30765414 and 2 more]; SFI1 (CORUM) [PMID 11101529]; SFPQ (CORUM) [PMID 11101529]; SLU7 (CORUM) [PMID 11991638, 12226669]; SMARCA5 (IntAct/CORUM) [PMID 12769854, 14681455, 15558034, 16514417, 16603771, 21326359 and 8 more]; SMNDC1 (CORUM) [PMID 12226669, 12234937]; SMU1 (CORUM) [PMID 12226669]; SNIP1 (IntAct) [PMID 14681455, 30765414, 31744343]; SNRNP200 (CORUM) [PMID 11991638, 12226669]; SNRNP25 (CORUM) [PMID 15146077]; SNRNP27 (CORUM) [PMID 12226669]; SNRNP35 (CORUM) [PMID 15146077]; SNRNP40 (CORUM) [PMID 11991638, 12226669]; SNRNP48 (CORUM) [PMID 15146077]; SNRNP70 (CORUM) [PMID 12226669]; SNRPA (CORUM) [PMID 11101529, 12226669]; SNRPA1 (IntAct/CORUM) [PMID 11101529, 11991638, 12226669, 12234937, 14681455, 30765414 and 1 more]; SNRPB (IntAct/CORUM) [PMID 11991638, 12226669, 12234937, 14681455, 15146077, 30765414 and 1 more]; SNRPB2 (IntAct/CORUM) [PMID 11991638, 12226669, 12234937, 14681455, 30765414, 31744343]; SNRPC (CORUM) [PMID 12226669]; SNRPD1 (IntAct/CORUM) [PMID 11101529, 11991638, 12226669, 12234937, 14681455, 15146077 and 2 more]; SNRPD2 (IntAct/CORUM) [PMID 11101529, 11991638, 12226669, 12234937, 14681455, 15146077 and 2 more]; SNRPD3 (IntAct/CORUM) [PMID 11101529, 11991638, 12226669, 12234937, 14681455, 15146077 and 2 more].
SF3B1 is in a complex with SNRPE (IntAct/CORUM) [PMID 11991638, 12226669, 12234937, 14681455, 15146077, 30765414 and 1 more]; SNRPF (IntAct/CORUM) [PMID 11991638, 12226669, 12234937, 14681455, 15146077, 30765414 and 1 more]; SNRPG (IntAct/CORUM) [PMID 11991638, 12226669, 12234937, 14681455, 15146077, 30765414 and 1 more]; SNU13 (CORUM) [PMID 12226669]; SNW1 (CORUM) [PMID 11991638, 12226669]; SPEF2 (CORUM) [PMID 16603771]; SPEN (CORUM) [PMID 12226669]; SRRM1 (CORUM) [PMID 11101529, 11991638, 12226669]; SRRM2 (CORUM) [PMID 11991638, 12226669]; SRRT (CORUM) [PMID 12226669]; SRSF1 (CORUM) [PMID 11101529, 11991638, 12226669, 12234937]; SRSF11 (CORUM) [PMID 12226669]; SRSF2 (CORUM) [PMID 11101529, 12226669]; SRSF3 (CORUM) [PMID 12226669]; SRSF4 (CORUM) [PMID 12226669]; SRSF5 (CORUM) [PMID 12226669]; SRSF6 (CORUM) [PMID 12226669]; SRSF7 (CORUM) [PMID 12226669]; SRSF9 (CORUM) [PMID 12226669]; SYF2 (CORUM) [PMID 11991638, 12226669]; SYNCRIP (CORUM) [PMID 11991638]; TCERG1 (CORUM) [PMID 12226669]; TCF4 (CORUM) [PMID 11101529]; TFIP11 (CORUM) [PMID 11991638, 12226669]; THOC1 (CORUM) [PMID 12226669].
SF3B1 is in a complex with THOC2 (CORUM) [PMID 12226669]; THOC3 (CORUM) [PMID 12226669]; THOC5 (CORUM) [PMID 12226669]; THOC6 (CORUM) [PMID 12226669]; THOC7 (CORUM) [PMID 12226669]; TOP2A (CORUM) [PMID 11101529]; TRA2B (CORUM) [PMID 12226669]; TRAP1 (CORUM) [PMID 12234937]; TRIR (CORUM) [PMID 12226669]; TXNL4A (CORUM) [PMID 12226669]; U2AF1 (CORUM) [PMID 11991638, 12226669, 12234937]; U2AF2 (CORUM) [PMID 12226669, 12234937]; U2SURP (CORUM) [PMID 12226669, 12234937]; USP39 (CORUM) [PMID 12226669]; VIRMA (CORUM) [PMID 12226669]; WBP11 (CORUM) [PMID 12226669]; WDR83 (CORUM) [PMID 11991638]; WTAP (CORUM) [PMID 12226669]; XAB2 (CORUM) [PMID 11991638, 12226669]; YBX1 (CORUM) [PMID 15146077]; ZCCHC8 (CORUM) [PMID 11991638]; ZCRB1 (CORUM) [PMID 15146077]; ZMAT5 (CORUM) [PMID 15146077]; ZNF207 (CORUM) [PMID 12226669]; ZRSR2 (CORUM) [PMID 15146077].